Organism: Drosophila melanogaster
Source: Gene Ontology annotations
Aspect: cellular component
Evidence codes: IBA biological aspect of ancestor; IEA electronic annotation; ISS sequence or structural similarity; NAS non-traceable author statement

Genes annotated directly (17):
- Polr1C: part of, NAS PMID:33274328; ISS; IBA
- Polr1D: part of, NAS PMID:33274328; ISS; IBA
- Polr2E: part of, NAS PMID:33274328; ISS; IBA
- Polr2F: part of, NAS PMID:33274328; ISS; IBA
- Polr2H: part of, NAS PMID:33274328; ISS; IBA; IEA
- Polr2K: part of, NAS PMID:33274328; ISS; IBA
- Polr2L: part of, NAS PMID:33274328; ISS; IBA
- Polr3A: part of, NAS PMID:33274328; ISS; IBA
- Polr3B: part of, NAS PMID:33274328; ISS; IBA
- Polr3C: part of, NAS PMID:33274328; IEA; IBA
- Polr3D: part of, NAS PMID:33274328; IEA; IBA
- Polr3E: part of, NAS PMID:33274328; IBA
- Polr3F: part of, NAS PMID:33274328; IEA; IBA
- Polr3G: part of, NAS PMID:33274328; IBA; IEA
- Polr3H: part of, NAS PMID:33274328; IBA
- Polr3I: part of, NAS PMID:33274328; IEA; IBA
- Polr3K: part of, NAS PMID:33274328; ISS; IBA; IEA

GO term: RNA polymerase III complex
RNA polymerase III, one of three nuclear DNA-directed RNA polymerases found in all eukaryotes, is a multisubunit complex; typically it produces 5S rRNA, tRNAs and some of the small nuclear RNAs. Two large subunits comprise the most conserved portion including the catalytic site and share similarity with other eukaryotic and bacterial multisubunit RNA polymerases. The remainder of the complex is composed of smaller subunits (generally ten or more), some of which are also found in RNA polymerase I and others of which are also found in RNA polymerases I and II. Although the core is competent to mediate ribonucleic acid synthesis, it requires additional factors to select the appropriate template.
Identifier: GO:0005666
Synonyms: DNA-directed RNA polymerase III complex
Parent terms: is a DNA-directed RNA polymerase complex; is a nuclear protein-containing complex
